Organism: Homo sapiens
Source: Harmonizome dataset GO Biological Process Annotations 2023
Set type: biological process
Association: gene-biological process associations from curated gene annotations
Measurement: association by literature curation

Genes (60):
MDM4, TBXT, ZFPM1, NIPBL, TBX2, TH, TCAP, VEGFA, MESP2, ADAMTS5, ACVR1, TGFB2, BMPR1A, MESP1, NKX2-5, ALPK2, PTK2, EMP2, HEY1, OLFM1, NOG, FKBP1A, ACTC1, MYLK2, TGFBR3,
SMAD2, CCM2L, SOX9, ACVRL1, ENG, FGF8, SOX17, TBX19, RBM20, CHD7, TBX20, ANKRD1, HES1, LEFTY1, RYR2, HEY2, TAFAZZIN, TTN, TBX1, MYBPC3, DYNLL1, TBX3, BMP2, ISL1, INSR,
MEGF8, SYNPO2L, HTR2B, HEYL, EPHB4, TGFBR1, FLRT2, NOS3, NOTCH1, APC

Gene set: heart morphogenesis
The developmental process in which the heart is generated and organized. The heart is a hollow, muscular organ, which, by contracting rhythmically, keeps up the circulation of the blood. (Gene Ontology, GO_0003007)
Link: http://amigo.geneontology.org/amigo/term/GO_0003007
